Structure: tongue extrinsic muscle
Species: Mus musculus
Database: Alliance of Genome Resources curated wild-type expression
Identifier: EMAPA:18275
Parent terms: part of tongue muscle
Child terms with annotated genes: genioglossus (8); hyoglossus (6); palatoglossus (11); styloglossus (2)
Aspect: anatomical structure

Genes expressed here (23):
- Myh1 (myosin, heavy polypeptide 1, skeletal muscle, adult): (TS26, immunohistochemistry) PMID:25220152
- Chrng (cholinergic receptor, nicotinic, gamma polypeptide): (TS23, RNA in situ) PMID:21267068
- Lrch2 (leucine-rich repeats and calponin homology (CH) domain containing 2): (TS23, RNA in situ) PMID:21267068
- Cdh1 (cadherin 1): (TS23, RNA in situ) PMID:21267068
- Hspb2 (heat shock protein family B (small) member 2): (TS23, RNA in situ) PMID:21267068
- Hacd1 (3-hydroxyacyl-CoA dehydratase 1): (TS23, RNA in situ) PMID:10644438
- Mospd1 (motile sperm domain containing 1): (TS23, RNA in situ) PMID:21267068
- Pole2 (polymerase (DNA directed), epsilon 2 (p59 subunit)): (TS23, RNA in situ) PMID:21267068
- Rapgef5 (Rap guanine nucleotide exchange factor (GEF) 5): (TS23, RNA in situ) PMID:31163262; (TS24, RNA in situ) PMID:31163262
- Pygm (muscle glycogen phosphorylase): (TS23, RNA in situ) PMID:21267068
- Vim (vimentin): (TS27, immunohistochemistry) PMID:28887018
- Dll1 (delta like canonical Notch ligand 1): (TS23, RNA in situ) PMID:21267068
- Prkar1b (protein kinase, cAMP dependent regulatory, type I beta): (TS23, RNA in situ) PMID:21267068
- Pitx1 (paired-like homeodomain transcription factor 1): (TS23, RNA in situ) PMID:9226452
- Arhgap36 (Rho GTPase activating protein 36): (TS23, RNA in situ) PMID:21267068
- Krtap13-20 (keratin associated protein 13-20): (TS23, RNA in situ) PMID:21267068
- Myh2 (myosin, heavy polypeptide 2, skeletal muscle, adult): (TS26, immunohistochemistry) PMID:25220152
- Mkln1 (muskelin 1, intracellular mediator containing kelch motifs): (TS22, RNA in situ) PMID:17049906
- Rtl3 (retrotransposon Gag like 3): (TS23, RNA in situ) PMID:21267068
- Chrnb1 (cholinergic receptor nicotinic beta 1 subunit): (TS23, RNA in situ) PMID:21267068
- Pax7 (paired box 7): (TS26, immunohistochemistry) PMID:25220152
- Hspb3 (heat shock protein family B (small) member 3): (TS23, RNA in situ) PMID:21267068
- Wrnip1 (Werner helicase interacting protein 1): (TS23, RNA in situ) PMID:21267068

Further genes annotated to more specific terms (18):
Etv5, Timp2, Fgfr1, Adamtsl2, Vgll2, Gli1, Fgfr4, Fgfr2, Axin2, Mmp11, Mmp2, Etv4, Vegfd, Fgfr3, Timp3, Scube2, Tmem14c, Ctnnb1
